Transcription factor: Six2 (sine oculis-related homeobox 2)
Species: Mus musculus
Database: DoRothEA
Confidence scale: A (highest, curated) to E (lowest, predicted from motifs or co-expression)

Confidence C, positive mode of regulation (39):
- Etv1 (ets variant 1)
- Ltbp1 (latent transforming growth factor beta binding protein 1)
- Trappc9 (trafficking protein particle complex 9)
- Clvs1 (clavesin 1)
- Itpr1 (inositol 1,4,5-trisphosphate receptor 1)
- Dpp6 (dipeptidylpeptidase 6)
- Dclk1 (doublecortin-like kinase 1)
- Kazn (kazrin, periplakin interacting protein)
- Kank1 (KN motif and ankyrin repeat domains 1)
- Nrxn1 (neurexin I)
- Dock9 (dedicator of cytokinesis 9)
- Nrg1 (neuregulin 1)
- Etv6 (ets variant 6)
- Col13a1 (collagen, type XIII, alpha 1)
- Syne1 (spectrin repeat containing, nuclear envelope 1)
- Etl4 (enhancer trap locus 4)
- Galnt10 (polypeptide N-acetylgalactosaminyltransferase 10)
- Ttc39b (tetratricopeptide repeat domain 39B)
- Six1 (sine oculis-related homeobox 1)
- Cntn5 (contactin 5)
- Zbtb7c (zinc finger and BTB domain containing 7C)
- Fgfr2 (fibroblast growth factor receptor 2)
- Frmd4b (FERM domain containing 4B)
- Ctnna2 (catenin alpha 2)
- Gse1 (genetic suppressor element 1, coiled-coil protein)
- Zmiz1 (zinc finger, MIZ-type containing 1)
- Cpne4 (copine IV)
- Fbln1 (fibulin 1)
- Cldn14 (claudin 14)
- Mycbp2 (MYC binding protein 2, E3 ubiquitin protein ligase)
- Zfp423 (zinc finger protein 423)
- Rims2 (regulating synaptic membrane exocytosis 2)
- Mtss1 (MTSS I-BAR domain containing 1)
- Cables1 (CDK5 and Abl enzyme substrate 1)
- Tbc1d1 (TBC1 domain family, member 1)
- Prkch (protein kinase C, eta)
- Thsd4 (thrombospondin, type I, domain containing 4)
- Nedd4l (neural precursor cell expressed, developmentally down-regulated gene 4-like)
- Ccdc80 (coiled-coil domain containing 80)
